Treatment related secondary malignancy
Homo sapiens, DisGeNET, curated associations

UMLS: C0877578
Class: Neoplastic Process

Associated genes (6):
- CSF3 (colony stimulating factor 3): score 0.30; CTD; 1 papers
- DAPK1 (death associated protein kinase 1): score 0.30; CTD; 1 papers
- GSTM1 (glutathione S-transferase mu 1): score 0.30; CTD; 1 papers
- PML (PML nuclear body scaffold): score 0.30; CTD; 1 papers
- RAD9A (RAD9 checkpoint clamp component A): score 0.30; CTD; 1 papers
- RARA (retinoic acid receptor alpha): score 0.30; CTD; 1 papers
